Organism: Gallus gallus
Source: Gene Ontology annotations
Aspect: biological process
Evidence codes: IBA biological aspect of ancestor; IEA electronic annotation

Genes annotated directly (1):
- OTC (ornithine carbamoyltransferase): involved in, IBA; IEA

GO term: L-citrulline biosynthetic process
The chemical reactions and pathways resulting in the formation of L-citrulline, N5-carbamoyl-L-ornithine, an alpha amino acid not found in proteins.
Identifier: GO:0019240
Synonyms: citrulline anabolism; citrulline biosynthesis; citrulline formation; citrulline synthesis
Parent terms: is a amino acid biosynthetic process; is a non-proteinogenic amino acid biosynthetic process
